# PMC7472859 F8

Organism: Homo sapiens
Source: Enrichr library PFOCR Pathways 2023
Set type: genes read from a pathway figure of a published paper
Resource: https://pfocr.wikipathways.org/

Genes (44):
- ACTB (actin beta)
- ADAM10 (ADAM metallopeptidase domain 10)
- ADRB2 (adrenoceptor beta 2)
- ALB (albumin)
- APP (amyloid beta precursor protein)
- AVP (arginine vasopressin)
- BCO2 (beta-carotene oxygenase 2)
- BDNF (brain derived neurotrophic factor)
- CASP3 (caspase 3)
- CDC42 (cell division cycle 42)
- CXCL8 (C-X-C motif chemokine ligand 8)
- ESR1 (estrogen receptor 1)
- FAS (Fas cell surface death receptor)
- FGF2 (fibroblast growth factor 2)
- GAK (cyclin G associated kinase)
- GAPDH (glyceraldehyde-3-phosphate dehydrogenase)
- GAPDH-PS15
- HMOX1 (heme oxygenase 1)
- HSPA8 (heat shock protein family A (Hsp70) member 8)
- IL10 (interleukin 10)
- IL6 (interleukin 6)
- INS (insulin)
- INS2
- MAK (male germ cell associated kinase)
- MAPK1 (mitogen-activated protein kinase 1)
- MAPK14 (mitogen-activated protein kinase 14)
- MAPK3 (mitogen-activated protein kinase 3)
- MAPK8 (mitogen-activated protein kinase 8)
- MAPT (microtubule associated protein tau)
- MMP9 (matrix metallopeptidase 9)
- NFKB1 (nuclear factor kappa B subunit 1)
- PIK3CA (phosphatidylinositol-4,5-bisphosphate 3-kinase catalytic subunit alpha)
- PTEN (phosphatase and tensin homolog)
- RAC1 (Rac family small GTPase 1)
- RPS27A (ribosomal protein S27a)
- SNCA (synuclein alpha)
- SOD1 (superoxide dismutase 1)
- SOD2 (superoxide dismutase 2)
- TH (tyrosine hydroxylase)
- TLR4 (toll like receptor 4)
- TP53 (tumor protein p53)
- UBB (ubiquitin B)
- UBC (ubiquitin C)
- VEGFA (vascular endothelial growth factor A)

Study: PMC7472859
